Compound: Methyl Arachidonyl Fluorophosphonate
Species: Homo sapiens
Database: Probes & Drugs

Targets (13):
- ALDH1A1 (aldehyde dehydrogenase 1 family member A1): biochemical pActivity 4.45
- FAAH (fatty acid amide hydrolase): inhibitor; covalent; biochemical pActivity 9.24
- MGLL (monoglyceride lipase): biochemical pActivity 7.58
- MAPT (microtubule associated protein tau): biochemical pActivity 4.65
- CNR1 (cannabinoid receptor 1): biochemical pActivity 6.99
- PLA2G15 (phospholipase A2 group XV): inhibitor; covalent
- MEN1 (menin 1): biochemical pActivity 4.4
- PAFAH1B2 (platelet activating factor acetylhydrolase 1b catalytic subunit 2): biochemical pActivity 7.14
- ABHD6 (abhydrolase domain containing 6, acylglycerol lipase): biochemical pActivity 7.77
- FFP: biochemical pActivity 5.85
- PLA2G4A (phospholipase A2 group IVA): biochemical pActivity 6.19
- FTL (ferritin light chain): biochemical pActivity 4.6
- KMT2A (lysine methyltransferase 2A): biochemical pActivity 4.4
